GO term: alpha-beta T cell receptor complex
Species: Xenopus tropicalis
Database: Gene Ontology annotations
Description: A T cell receptor complex in which the TCR heterodimer comprises alpha and beta chains, associated with the CD3 complex; recognizes a complex consisting of an antigen-derived peptide bound to a class I or class II MHC protein.
Identifier: GO:0042105
Synonyms: alpha-beta T lymphocyte receptor complex; alpha-beta T-cell receptor complex; alpha-beta T-lymphocyte receptor complex; alpha-beta TCR complex
Parent terms: is a T cell receptor complex
Aspect: cellular component
Evidence codes: IBA biological aspect of ancestor; IEA electronic annotation

Genes annotated directly (3):
- cd247 (CD247 molecule): part of, IBA
- cd3e (CD3e molecule): part of, IBA
- cd3g (CD3g molecule): part of, IEA; IBA
